# B cell homeostasis

Organism: Canis lupus familiaris
Source: Gene Ontology annotations
Aspect: biological process
Evidence codes: IBA biological aspect of ancestor; IEA electronic annotation

The process of regulating the proliferation and elimination of B cells such that the total number of B cells within a whole or part of an organism is stable over time in the absence of an outside stimulus.

Genes annotated directly (5):
- DOCK10 (dedicator of cytokinesis 10): involved in, IEA
- GAPT (GRB2 binding adaptor protein, transmembrane): involved in, IBA; IEA
- PPP2R3C (protein phosphatase 2 regulatory subunit B''gamma): involved in, IEA
- TNFRSF13B (TNF receptor superfamily member 13B): involved in, IBA; IEA
- TRAF3IP2 (TRAF3 interacting protein 2): involved in, IEA

Identifier: GO:0001782
Synonyms: B lymphocyte homeostasis; B-cell homeostasis; B-lymphocyte homeostasis
Parent terms: is a lymphocyte homeostasis
